cullin-RING ubiquitin ligase complex
Nakaseomyces glabratus CBS 138, Gene Ontology annotations

Any ubiquitin ligase complex in which the catalytic core consists of a member of the cullin family and a RING domain protein; the core is associated with one or more additional proteins that confer substrate specificity.

Identifier: GO:0031461
Synonyms: CRL complex; cullin complex
Parent terms: is a ubiquitin ligase complex
Child terms with annotated genes: anaphase-promoting complex (2); SCF ubiquitin ligase complex (6); Cul4-RING E3 ubiquitin ligase complex (1)
Aspect: cellular component
Evidence codes: IEA electronic annotation

Genes annotated directly (1):
- CDC53 (cullin CDC53): part of, IEA

Further genes annotated to more specific terms (7):
CAGL0B01589g, CAGL0E04752g, CAGL0I04576g, CAGL0J02618g, CAGL0L02629g, CBF3D, RBX1
